GO term: xanthophyll catabolic process
Species: Sus scrofa
Database: Gene Ontology annotations
Description: The chemical reactions and pathways resulting in the breakdown of xanthophylls, oxygen-containing carotenoids.
Identifier: GO:0016124
Synonyms: xanthophyll breakdown; xanthophyll catabolism; xanthophyll degradation
Parent terms: is a carotenoid catabolic process; is a xanthophyll metabolic process
Aspect: biological process
Evidence codes: IEA electronic annotation

Genes annotated directly (1):
- BCO2 (beta-carotene oxygenase 2): involved in, IEA
